Organism: Homo sapiens
Source: DISEASES (Jensen lab), knowledge channel; confidence from 1 to 5

Genes annotated directly (2):
- AQP2 (aquaporin 2): confidence 5, MedlinePlus
- AVPR2 (arginine vasopressin receptor 2): confidence 5, MedlinePlus

Term: nephrogenic diabetes insipidus
A diabetes insipidus that is characterized by a complete or partial resistance of the kidneys to vasopressin (ADH).
Identifier: DOID:12387
Synonyms: acquired nephrogenic diabetes insipidus; ADH-Resistant Diabetes Insipidus; Congenital Nephrogenic Diabetes Insipidus; Diabetes Insipidus Renalis; NDI; vasopressin-resistant diabetes insipidus
Parent terms: is a kidney disease; is a diabetes insipidus
